Organism: Homo sapiens
Source: Enrichr library Rare Diseases AutoRIF Gene Lists
Set type: genes associated with a disease
Resource: https://amp.pharm.mssm.edu/geneshot/

Genes (11):
CD46, EXT1, FBN1, FGF2, HP, ITCH, LEMD3, MRO, SMAD1, SMAD2, SMAD3

Gene list: Buschke Ollendorff syndrome
